# dichloromethane metabolic process

Organism: Rattus norvegicus
Source: Gene Ontology annotations
Aspect: biological process
Evidence codes: IDA direct assay

The chemical reactions and pathways involving dichloromethane, a dichlorinated derivative of methane. It is a colorless organic liquid with a sweet, chloroform-like odor, often used as a paint remover.

Genes annotated directly (1):
- Gstt1 (glutathione S-transferase theta 1): involved in, IDA PMID:11453994

Identifier: GO:0018900
Synonyms: dichloromethane metabolism
Parent terms: is a halogenated hydrocarbon metabolic process
